peptide amidation
Mus musculus, Gene Ontology annotations

The posttranslational conversion of C-terminal glycine-extended peptides to C-terminal alpha-amidated peptides. Occurs to over half of all peptide hormones to give bioactive peptides. This is a two step process catalyzed by a peptidyl-glycine alpha-hydroxylating monooxygenase and a peptidyl-alpha-hydroxyglycine alpha-amidating lyase. In some organisms, this process is catalyzed by two separate enzymes, whereas in higher organisms, one polypeptide catalyzes both reactions.

Identifier: GO:0001519
Parent terms: is a peptide modification
Aspect: biological process
Evidence codes: IDA direct assay; IEA electronic annotation; IMP mutant phenotype; ISO sequence orthology

Genes annotated directly (1):
- Pam (peptidylglycine alpha-amidating monooxygenase): involved in, IMP PMID:16225857; IDA PMID:9562574; ISO; IEA
